Organism: Homo sapiens
Source: GenCC gene-disease validity submissions

Genes (1):
- INTS1 (integrator complex subunit 1): moderate (autosomal recessive, Ambry Genetics); strong (autosomal recessive, Labcorp Genetics (formerly Invitae)) PMID:28542170 PMID:30622326; strong (autosomal recessive, G2P) PMID:28542170 PMID:30622326; strong (autosomal recessive, PanelApp Australia) PMID:28542170 PMID:30622326

Disease: neurodevelopmental disorder with cataracts, poor growth, and dysmorphic facies
Identifier: MONDO:0032817
